# UTP14A

Organism: Homo sapiens
Source: Enrichr library huMAP
Set type: proteins that physically interact with the named protein or belong to its complex
Resource: http://proteincomplexes.org/

Genes (17):
- NOP56 (NOP56 ribonucleoprotein)
- MRTO4 (MRT4 homolog, ribosome maturation factor)
- PES1 (pescadillo ribosomal biogenesis factor 1)
- NOP2 (NOP2 nucleolar protein)
- DDX27 (DEAD-box helicase 27)
- RPF2 (ribosome production factor 2 homolog)
- FTSJ3 (FtsJ RNA 2'-O-methyltransferase 3)
- PUM3 (pumilio RNA binding family member 3)
- MPHOSPH10 (M-phase phosphoprotein 10)
- DDX18 (DEAD-box helicase 18)
- DKC1 (dyskerin pseudouridine synthase 1)
- RRS1 (regulator of ribosome synthesis 1)
- DDX56 (DEAD-box helicase 56)
- WDR36 (WD repeat domain 36)
- NOC2L (NOC2 like nucleolar associated transcriptional repressor)
- GTPBP4 (GTP binding protein 4)
- RRP15 (ribosomal RNA processing 15 homolog)
